Disease: color blindness
Species: Xenopus laevis
Database: Alliance of Genome Resources disease annotations
Description: A blindness that is characterized by the inability or decreased ability to see color, or perceive color differences, under normal lighting conditions.
Identifier: DOID:13399
Synonyms: color vision defect; color vision defects; color vision deficiency; colour blindnes; colour blindness; colour vision deficiency
Parent terms: is a blindness
Child terms with annotated genes: blue color blindness (1); red color blindness (1); achromatopsia (9)
Evidence codes: IEA electronic annotation

Associated genes (6):
- bdnf.L (brain-derived neurotrophic factor L homeolog): implicated via orthology, IEA based on BDNF (Hsa)
- bdnf.S (brain-derived neurotrophic factor S homeolog): implicated via orthology, IEA based on BDNF (Hsa)
- cnga3.L (cyclic nucleotide gated channel alpha 3 L homeolog): implicated via orthology, IEA based on CNGA3 (Hsa)
- cnga3.S (cyclic nucleotide gated channel alpha 3 S homeolog): implicated via orthology, IEA based on CNGA3 (Hsa)
- cngb3.L (cyclic nucleotide gated channel beta 3 L homeolog): implicated via orthology, IEA based on CNGB3 (Hsa)
- gnat2.S (guanine nucleotide binding protein (G protein), alpha transducing activity polypeptide 2 S homeolog): implicated via orthology, IEA based on GNAT2 (Hsa)

Further genes annotated to more specific terms (6):
- atf6.L (activating transcription factor 6 L homeolog)
- atf6.S (activating transcription factor 6 S homeolog)
- opn1lw.L (opsin 1 (cone pigments), long-wave-sensitive L homeolog)
- opn1sw.L (opsin 1 (cone pigments), short-wave-sensitive L homeolog)
- pde6h.L (phosphodiesterase 6H L homeolog)
- pde6h.S (phosphodiesterase 6H S homeolog)
